PMC5815852-elife-30842-fig2-data5.xls-down To 60 Mg kg-Unnamed 1
Homo sapiens, Enrichr library Rummagene signatures

Study: PMC5815852
Set type: gene sets mined from supplementary tables of open-access papers
Resource: https://rummagene.com/

Labelled down (436):
AARD, ABCB4, ABCB6, ABCG4, ACRV1, ACSBG2, ACTL7A, ACTL7B, ACTRT2, ADAM32, ADCY10, ADIPOR1, AGPAT4, AHSP, AK8, AKAP12, AKAP3, AKAP4, AKAP7, ALAD, ALAS2, ALDH1A1, ALLC, ANAPC5, ANK1,
ANLN, AQP1, AQP11, AQP7, AQP7B, AQP7P3, AQP9, ARF5, ART4, ASNS, ATL3, ATP5IF1, ATP8B3, AURKA, BAG5, BEX4, BIRC5, BLM, BLVRB, BNIP3L, BOLA3, BSDC1, C1QTNF12, C1QTNF4, CA2,
CABYR, CAGE1, CAPZA3, CARHSP1, CATSPER2, CBY2, CCDC185, CCDC54, CCDC92, CCNB1, CCND3, CCNE1, CCNE2, CCP110, CCT6B, CD59, CDC20, CDCA2, CDCA3, CDCA5, CDCA8, CDK1, CDK2, CDKN2C, CDR2,
CDT1, CENPA, CENPL, CENPN, CENPP, CEP83, CFAP263, CGNL1, CHAF1A, CHAF1B, CITED4, CLDN11, CLGN, CLSPN, COX8C, CPEB2, CRAT, CREB3L4, CSTL1, CTSE, CYP17A1, CYTH3, DAPK2, DBF4, DDX25,
DEK, DENND2B, DEPDC1B, DHRS11, DIAPH3, DKKL1, DMTN, DNAAF1, DNAJB13, DNAJB2, DNAJB8, DNAJC5B, DNAJC5G, DNALI1, DPEP3, DPY30, DRC2, DYNLRB2, DYNLT2, DYRK1B, DYRK3, E2F1, E2F2, EFCAB6, EID3,
EIF2AK1, ELOF1, EMILIN2, ENDOD1, EPB41, EPDR1, EPOR, ERMAP, ESCO2, FABP9, FAHD1, FAM117A, FAM187B, FAM216A, FAM8A1, FANCD2, FBP1, FECH, FEN1, FHDC1, FHL5, FIGNL1, FN3K, FXN, FZR1,
GADD45A, GALNTL5, GAPDHS, GCH1, GCLM, GDPD1, GDPD3, GFI1B, GID8, GK2, GKAP1, GLRX5, GPD2, GSG1, GSTM1, GSTM5, GSTO2, GTSF1L, GYPA, GYPB, GYPC, GYPE, H1-7, H2AC12, H2AC20,
H2AC21, H2AC4, H2AC8, H2AX, HAGH, HASPIN, HAT1, HDGF, HEMGN, HMGB2, HSPA1L, HSPA2, ICAM4, INSL3, INSL6, ISCA1, ISG20, JOSD2, KCNN4, KCTD19, KEL, KIF11, KIF22, KIF2B, KIF2C,
KIF4A, KIF4B, KLF1, KLHDC2, KLHL10, KNTC1, LAT, LDHC, LIG1, LMNA, LMNB1, LPCAT3, LRRC34, LRWD1, LSM12, LYAR, LYPD4, LYZL1, LYZL2, LYZL4, LYZL6, MAD2L1, MAP2K3, MCM10, MCM2,
MCM4, MCM5, MCM6, MCM7, MDH1B, MFAP3L, MGST3, MICAL3, MLF1, MNS1, MORN5, MPP1, MS4A13, MTHFD1, MYCBPAP, MZT2A, MZT2B, NCAPD2, NCAPD3, NCAPH, NFE2, NIPA1, NLRP14, NME5, NPHP1,
NPM3, NT5C1B, NT5C1B-RDH14, NT5C3A, NUDT4, NUSAP1, NXPE2, NXPE4, OAZ3, ODC1, ODF1, ODF2, ODF4, ORC6, OTUD5, PABPC1, PABPC3, PACRG, PAPOLB, PBK, PDRG1, PDZK1, PDZK1IP1, PDZK1P1, PFKM,
PFN3, PGAM2, PGK2, PGP, PHF7, PHKG2, PIF1, PIGQ, PIP5K1B, PIWIL1, PLAAT5, PLCZ1, PLK1, PNPO, POLE3, PPOX, PPP1R15A, PRC1, PRDX2, PRKAB1, PRM1, PRM3, PRPS1L1, PRSS21, PSMC3IP,
PSME3, PSMF1, PTDSS2, PTPRE, PUDP, QRICH2, RAD23A, RAD54L, RANBP10, RANGRF, RB1, RBM38, REEP6, RFC2, RFC4, RFX2, RGCC, RGS12, RHAG, RIIAD1, RNF11, RNF133, RRM1, RRM2, RSPH1,
SAMD11, SAMD14, SERF1A, SERF1B, SH3YL1, SIVA1, SLC25A37, SLC25A38, SLC25A39, SLC38A5, SLC4A1, SLC66A2, SLC6A9, SLFNL1, SMCP, SMOX, SNCA, SOCS7, SORD, SOX5, SPACA3, SPACA9, SPAG5, SPAG6, SPATA19,
SPATA20, SPATA3, SPATA33, SPATA6, SPC25, SPHK1, SPINK2, SPZ1, SRPK2, SSX2IP, ST3GAL5, ST3GAL6, ST6GALNAC2, STAG3, STARD10, TAL1, TAPT1, TCEA2, TCEAL8, TCF19, TCFL5, TCP1, TCP11, TDRD6, TEKT1,
TEKT3, TEX22, TFDP2, TFRC, TIPIN, TK1, TLCD4, TMCC2, TMCO5A, TMEM120B, TMEM14B, TMEM14C, TMEM14DP, TMEM14EP, TMEM45B, TMEM53, TMEM97, TMOD1, TNP1, TNP2, TOP2A, TRAK2, TRIM10, TRIM17, TRIM36,
TRIM59, TSNAXIP1, TSPAN33, TSPAN8, TSPO2, TSSK6, TTC29, TTC39A, TUBA1C, TUBB4B, TULP2, TXNDC2, TXNDC8, TXNRD2, TXNRD3, TYMS, UBAC1, UBAP2, UBE2O, UBQLN3, UBQLNL, UHRF1, UROD, UROS, USP2,
USP50, USP7, VOPP1, WBP11, WDHD1, YBX2, YBX3, ZBBX, ZNHIT2, ZNRF4, ZPBP
